Organism: Bos taurus
Source: Gene Ontology annotations
Aspect: biological process
Evidence codes: IBA biological aspect of ancestor; IEA electronic annotation

Genes annotated directly (3):
- DAGLA (diacylglycerol lipase alpha): involved in, IBA; IEA
- FABP5 (fatty acid binding protein 5): involved in, IEA
- CNR1 (cannabinoid receptor 1): involved in, IEA

GO term: retrograde trans-synaptic signaling by endocannabinoid
Cell-cell signaling from postsynapse to presynapse, across the synaptic cleft, mediated by an endocannabinoid ligand.
Identifier: GO:0098921
Parent terms: is a retrograde trans-synaptic signaling by lipid; is a trans-synaptic signaling by endocannabinoid
